Organism: Homo sapiens
Source: Enrichr library Jensen DISEASES
Set type: genes associated with a disease
Resource: http://diseases.jensenlab.org/

Genes (28):
- ATP11A (ATPase phospholipid transporting 11A)
- ATP2A3 (ATPase sarcoplasmic/endoplasmic reticulum Ca2+ transporting 3)
- CALD1 (caldesmon 1)
- CEL (carboxyl ester lipase)
- CRYGD (crystallin gamma D)
- CSN3 (casein kappa)
- GTPBP4 (GTP binding protein 4)
- HTR7 (5-hydroxytryptamine receptor 7)
- JMJD6 (jumonji domain containing 6, arginine demethylase and lysine hydroxylase)
- KLK3 (kallikrein related peptidase 3)
- MGAM (maltase-glucoamylase)
- MYBPC2 (myosin binding protein C2)
- MYBPC3 (myosin binding protein C3)
- MYL2 (myosin light chain 2)
- MYL9 (myosin light chain 9)
- MYLK (myosin light chain kinase)
- PC (pyruvate carboxylase)
- PCA3 (prostate cancer associated 3)
- PCAT2 (prostate cancer associated transcript 2)
- PPP1R14A (protein phosphatase 1 regulatory inhibitor subunit 14A)
- PRDM10 (PR/SET domain 10)
- SLN (sarcolipin)
- TNNI1 (troponin I1, slow skeletal type)
- TSLIG2 (tRNA splicing ligase complex subunit 2)
- TTN (titin)
- WDTC1 (WD and tetratricopeptide repeats 1)
- XK (X-linked Kx blood group antigen, Kell and VPS13A binding protein)
- ZNF655 (zinc finger protein 655)

Set: Primary cutaneous amyloidosis
